intermediate stratum of r7Tr
Mus musculus (genes given as human orthologs), Harmonizome dataset Allen Brain Atlas Adult Mouse Brain Tissue Gene Expression Profiles

Set type: tissue
Association: gene-tissue associations by differential expression of gene across tissues
Measurement: gene expression by in situ hybridization

High expression (370):
APH1A, DSCC1, TACR2, TYW2, PLCB3, COQ3, CREB3L2, GPR143, DIPK1A, PAX8, NKRF, UBE2R2, NOD1, G6PC2, ASPG, QTRT2, TYMS, DMXL1, TECR, GNE, EPHB2, RBMS1, COMTD1, URB2, KCNJ1,
PTH1R, SLC9D1, MSH2, FARSB, GALNT12, SIT1, SFMBT1, THOC7, ASIC5, SLC25A40, RBIS, PIGO, NCCRP1, ASB12, CAVIN1, ZNF326, JAKMIP2, TRIM72, FKBP2, DCUN1D4, CCDC68, EIF4B, LYSMD1, GPATCH11, CCDC102A,
TAGLN2, GIMAP1-GIMAP5, VWA2, TCIRG1, LIN54, MRGPRF, SHROOM2, TERB2, DCAF15, RAB32, OSBPL1A, GJA3, KLHDC7A, TTI2, CHMP3, ZNHIT1, HIKESHI, GHSR, MMRN2, SPAST, MRM3, TLK2, GHRH, SMIM19, PAX2,
FOXD2, STEAP4, SLC4A8, PKP1, BBS2, OR13G1, GFUS, TAS2R60, ASB14, ZBTB25, PTGES3, ZBTB1, FDX1, IHH, TIGD4, PLEKHN1, COL14A1, C8orf74, SYNCRIP, SMU1, FLT4, SCGB3A1, ANGPTL2, MARF1, ING1,
STPG3, NIPAL1, CCT7, MAP2K7, TRARG1, MRPL10, FBXO5, PNKD, ACBD3, GLIS2, TMEM80, KRT13, AEN, ADAM9, GOLT1B, PARP16, ZFP1, MTO1, PCSK7, SLC35H1, TM2D1, BABAM2, SLC39A4, CLUH, ALMS1,
GLB1L3, ZNF444, ADAMTS14, SYMPK, PSTK, GMPR, IL36R, CD2AP, MRE11, LIPE, LATS1, UFSP2, CLN8, PRELID3A, BCL6B, VIP, CORO6, SLC22A24, PIGQ, CSNK1G2, CD151, ZNF519, DNAJC25, MVB12B, EXOSC1,
CCDC174, ITGAX, TDRD1, ADAM32, SELENOO, HOXC11, BTBD16, ATP4A, CDKL4, ADAM7, FASTKD1, ATG14, SLC11A2, DNMT3A, CLDN14, SMAD6, GTF3A, ZNF322, ALKBH6, CBLIF, TIMM17A, HAAO, MRPL43, HJURP, MBNL1,
TRIM6-TRIM34, MRPL20, MFSD1, PAX7, ADAMTS3, MOB3C, NR1H2, PIGX, RBP3, ALKBH4, BICDL1, ZNRF2, CPNE1, ZNF654, STAB2, POLR2F, TYW5, HAPLN1, PTCD2, NDUFB10, LOC390937, GPR157, MYO1A, AANAT, KCND1,
ASTE1, LRRCC1, TAOK3, LLGL1, OGG1, NEK3, RPAP1, TMEM267, FARSA, OCIAD1, NUP54, PIKFYVE, WDR81, GP6, TRPV6, ENO3, GLRA4, METTL24, DUSP28, MPP1, ADORA3, EPPK1, ZNF618, FUCA2, RTL8C,
LDAH, PTPRM, EPC2, PPP1CB, REN, ZCCHC2, UBR1, PFKFB3, MSANTD3, ATIC, NSD1, COL4A6, PSTPIP2, RNF4, MRPL51, TRIM7, ASGR1, RNF168, TEKT5, TIMM9, SNAPC5, CDK2AP1, FGFR1, CYP2R1, OR51S1,
NME2, CCL1, IL17A, MAP1LC3B, TMPRSS5, ZNF804B, NR2C2AP, CYP7A1, SGCA, CNTNAP1, ALS2CL, NT5C1B, JAK3, LRRC3C, DTD1, STIP1, SGCB, EVPL, ACAD9, PSMA7, TUBE1, LSM3, RNF208, ARL9, EHMT2,
UTP6, BTNL9, MTERF3, GPR63, FAM169A, TLR5, C4orf50, MFAP1, SIAH3, OR13A1, RND1, FPGS, FMO3, GSDME, BEND6, UBE2N, ARHGEF11, GSTM3, AGAP1, NFYC, SLC35B4, CCDC42, ATAD2B, NKIRAS1, MPLKIP,
WDFY4, KLHL12, VEPH1, ZFAND1, CCDC47, G0S2, ADAMTS17, PAIP2, FBXW2, PGP, USP33, TSC1, ELMOD2, ATP5MF, MRPS10, CAPN7, TAF1B, SPMIP9, NIT1, SDR39U1, TFDP2, SCAPER, RIC3, PIGB, MREG,
TIRAP, MAP3K4, SLC25A25, HMGXB3, LYZL6, EIF5, MME, ANKRD27, CMTM2, SCAMP1, IMP3, MTPAP, FAM199X, KNOP1, GPATCH2L, SEC14L4, SLAIN1, FAM151B, RGS10, ICAM1, PSMD11, CLRN1, ARAP3, EDA2R, PLXDC1,
ARL4C, ANGPTL6, IDO1, APLP1, FBXO7, DDX51, CPLX1, PAIP1, MSX2, CBY2, PRKAR2A, POFUT2, PLEK, CMC1, POGLUT1, ZNF398, ANXA2, SOX11, VDAC3, CPN2

Low expression (327):
FRMPD2, OR52I2, LRRC3B, DNASE1L3, LZIC, CCNG1, ZIC2, CES4A, CYYR1, TXNDC2, SUCO, OSBPL3, PRR14, MATN4, CLDN8, PCK1, ZNF496, TPD52, KRT15, SLC25A35, KIF4A, CXCL12, NR2F1, SCARF1, WIPF1,
TBC1D32, FAM180A, EPOR, NLRP2, SPAG8, XPO1, LLGL2, TMEM119, RHOBTB2, IFIT1B, ANAPC16, CYBB, SPATA2, FERMT1, CLDN18, XRCC4, NIPAL2, PIP5K1A, IGFBP1, FXYD1, SLC26A11, UBE2T, OXCT1, ASPN, CCL25,
TMEM168, GPR26, WLS, SAP30BP, HK3, IFT38, SMAGP, SYTL4, PDE5A, SEC63, C8orf76, TTLL6, ITM2B, RGR, CCNYL1, KRI1, AKT2, MMP12, ZNF354A, ILK, PRRC1, RBPMS, LSR, APOLD1, C1orf54,
TAAR6, XYLT2, GPR132, ZNF346, FNDC8, CASP7, RDH5, ABHD17C, SNAI1, SLC35F4, ANG, NEDD8, TRPS1, LRP4, UGT2B7, LRIT1, AS3MT, SPHK2, LIMA1, RGS20, MYOD1, PM20D2, CCBE1, FMO1, NME4,
ATPSCKMT, SNX24, GOLGA2, CD79A, ADNP2, LPO, CHD1, PTK2, MTARC2, INMT, CYP7B1, RIPOR2, ALDH6A1, ZBTB39, MAST3, NUPR1, C1QTNF9B, UGT2A2, TMEM237, FXR2, DNAH5, MCFD2, PDX1, PNLIPRP2, ENOX1,
TGFB1, MYF6, RPL11, CDCA3, HMGCS2, DCTPP1, PPRC1, SLC34A3, DNAJC4, SELL, CD300E, EIF4EBP1, RSBN1, EMC2, ICOS, MTMR4, HIF3A, RHBDL1, LYG1, LACC1, ZNF648, MAD2L2, VPS52, LYRM2, MFSD11,
GPC6, CSF2RA, TEX38, MLF2, SHMT1, PARP8, SLC6A20, CFAP141, CHSY1, PLAC1, MAMDC2, FCSK, GNPAT, RTP2, AKR1C4, TAFA3, EEF1G, PSMD3, ACOX1, KMO, TMEM82, CFL1, SLC9A5, INPP1, SPNS3,
SDCCAG8, EXT2, METTL8, ACVR2A, SLC35D4, VMAC, IFI44L, FOS, APOF, CHD3, FERRY3, ZHX2, CRIP1, LOC102288414, PES1, SLC12A7, BORCS7, CYSRT1, PPIL6, TBC1D21, SHISA2, ALAS1, GCA, OIP5, GPR20,
GRM1, BTBD7, TMEM154, USP2, ARID1B, HACL2, CXCR1, TCEANC, ESYT2, ZFP36L1, CUL2, SLC1A2, BTG2, MACROH2A1, RFLNB, NR3C1, ZNF565, EVC, COL8A2, WDR5, CATSPERD, RING1, TP53RK, TXNDC11, RAD51C,
ABI1, SARDH, SESN2, PHF14, SURF4, ADGRD1, FOXH1, TDP1, ZNF91, MYO1B, FAP, KANSL1, CTDSPL, TMEM236, EGFL7, AUP1, IL31RA, HSPA4, CYP4F12, AGBL5, C8G, KCNG3, TRAFD1, BSX, PSMG3,
DSTN, NCOA3, RASSF1, PTPN7, RTL6, SERGEF, LAG3, ZPBP, SSR3, SNX33, TEX9, CRIP3, TOMM6, CTSG, FSHR, CHRNE, CABP5, PLEK2, GMEB1, ANKK1, VWA3A, COL1A1, RETN, NHLRC3, ANPEP,
LYSMD3, ELMO2, F3, GPRC6A, ZNF280B, TAGAP, COQ8A, ZFPM2, SLC1A3, MMP14, SULF2, MFRP, LOC730159, MTERF4, MARCKSL1, PLB1, SND1, SHANK2, HSPA2, OSGEP, RARS2, LIX1, NUCKS1, OR4D6, NRARP,
NUDT2, KRTCAP3, TNFSF8, MCOLN2, ZNRF4, RNF212, EQTN, ZFP92, EPCIP, GLG1, SP3, CNPY4, SLC22A25, KAT2A, NUBP2, AP3D1, GPR15, ZBTB11, C1QC, AFF1, NEIL3, ANO1, NOX4, ISX, SLC39A1,
SVBP, RGMA
